meiotic joint molecule formation
Candida dubliniensis CD36, Gene Ontology annotations

The conversion of the paired broken DNA and homologous duplex DNA into a four-stranded branched intermediate, known as a joint molecule, formed during meiotic recombination. These joint molecules contain Holliday junctions on either side of heteroduplex DNA.

Identifier: GO:0000709
Parent terms: is a meiotic cell cycle process; part of reciprocal meiotic recombination
Aspect: biological process
Evidence codes: IEA electronic annotation

Genes annotated directly (1):
- CD36_32900 (uncharacterized protein): acts upstream of or within, IEA
